Pou5f1 (POU domain, class 5, transcription factor 1)
Mus musculus, RegNetwork

Targets (345):
Acin1, Actl6a, Actr3, Afdn, Ahnak, Akap8, Amotl2, Ankrd17, Anxa2, Ap2m1, Aplp2, Arid1a, Arid3b, Asf1a, Ash2l, Atf2, Atp1a1, Atxn10, B3gnt7, Bacc1, Bptf, Brd3, Brd4, Brwd1, Bzw2,
Cabin1, Cad, Calu, Cct2, Cct3, Cct4, Cct5, Cct7, Cdc20, Cdc73, Cdk1, Cdk3, Cdx2, Cetn2, Chd1, Chd3, Chd4, Chd5, Ckap5, Cmas, Cnn2, Cnn3, Cnot1, Col18a1, Copb1,
Cpsf1, Cpsf2, Cpsf6, Creb1, Cripto, Csnk2a1, Ctbp1, Ctbp2, Ctcf, Ctnnb1, Cubn, Cul4b, Dbt, Ddb1, Ddx4, Ddx47, Dhx9, Dicer1, Dnaja1, Dnaja2, Dnajc13, Dnmt3a, Dnmt3l, Dpf2, Dppa3,
Dync1h1, Eef2, Ehd4, Elavl1, Emd, Emsy, Ep300, Ep400, Esrrb, Esrrg, Etf1, Ets2, Ewsr1, Fbxo15, Fen1, Fgf4, Flna, Flnb, Foxm1, Foxp4, Frat2, Frg1, Fubp3, Gabpa, Gata4,
Gatad2a, Gatad2b, Gcn1, Gfap, Gigyf2, Gli2, Gnb1, Gtf2e1, Gtf2i, H1f2, H2bc26, H3c11, H3c14, H3c6, H4c17, H4c2, Hadha, Hcfc1, Hdac1, Hdac2, Hdgf, Hells, Helz, Hira, Hk2,
Hmgb2, Hnrnpab, Hnrnpl, Hnrnpu, Hspd1, Hspg2, Idh3b, Idh3g, Ifi202b, Ilf2, Ilf3, Ilk, Ino80, Jade1, Jmjd1c, Kat7, Kdm1a, Kif11, Kif4, Klf4, Klf5, Kpna2, Kpna3, L1td1, L3mbtl2,
Lama1, Lamb1, Lamc1, Lefty1, Leo1, Lig3, Lims1, LOC100044068, LOC100047997, Loxl1, Lrrc40, Lrrc47, Matr3, Max, Mbd3, Mcl1, Mcm5, Mdc1, Mfap1b, Mga, Mitf, Mllt10, mmu-miR-302a-3p, mmu-miR-302b-3p, mmu-miR-302c-3p,
mmu-miR-302d-3p, Msh2, Msh6, Mta1, Mta2, Mta3, Mybl2, Naca, Nacc1, Nanog, Ncor2, Nedd4, Nfrkb, Nfyc, Nid2, Nobox, Nono, Nr0b1, Nucleolin, Nudc, Numa1, Nup93, Ogt, Orc2, Otx2,
P4ha1, Paf1, Pak4, Parp1, Pbrm1, Pcbp2, Pcsk6, Phc1, Phf3, Pkm, Plk1, Pmepa1, Pml, Pou5f1, Ppp1ca, Ppp1cb, Ppp1cc, Ppp1r10, Ppp2r1a, Pramel6, Prpf4b, Prrc2b, Psmb6, Pspc1, Ptbp2,
Rad21, Rad23b, Rai14, Rars1, Rbbp5, Rbbp7, Rbm14, Rbm17, Rbpj, Rcor2, Resf1, Rfc1, Rfc4, Rfc5, Rfx2, Rif1, Rnf2, Rpa1, Rpa3, Rpn1, Rpn2, Rtn4, Rybp, Sae1, Sall1,
Sall3, Sall4, Sap130, Sap30bp, Scaf8, Septin2, Serpinh1, Setdb1, Sf3a2, Sf3a3, Shoc2, Sirpa, Sirt6, Slc27a4, Slc8a1, Smad3, Smarca2, Smarca4, Smarca5, Smarcb1, Smarcc1, Smarcc2, Smarce1, Smc1a, Smchd1,
Snd1, Sox15, Sox17, Sox2, Sp1, Spp1, Srp68, Ssrp1, Suds3, Sumo1, Supt16, Sympk, Taf1, Taok1, Tbp, Tcerg1, Tcof1, Tcp1, Tdh, Tet1, Tfap2a, Tfcp2l1, Tfe3, Tfeb, Thap11,
Tmpo, Top2a, Top2b, Tox2, Tox4, Tpr, Trim24, Trim33, Trp53bp1, Trrap, Ttf2, Tut4, Uba2, Ubap2l, Ube2i, Ubn2, Ubp1, Upf1, Vrk1, Wapl, Wars1, Wdr33, Wdr5, Wwp2, Xpc,
Xrcc1, Xrcc5, Xrcc6, Yes1, Yy1, Zbtb10, Zbtb2, Zbtb43, Zcchc8, Zfhx3, Zfp143, Zfp217, Zfp219, Zfp42, Zfp462, Zfp513, Zic2, Zic3, Zmym2, Zscan4b
